Organism: Caenorhabditis elegans
Source: Alliance of Genome Resources curated wild-type expression

Genes expressed here (1):
- lin-29 (C2H2-type domain-containing protein;Zinc finger transcription factor lin-29): (Nematoda Life Stage, immunohistochemistry) PMID:9986728

Structure: B.arappv
Cell of male proctodeum, post-embryonic pedigree B.arappv.
Identifier: WBbt:0004813
Parent terms: is a proctodeal cell
